cyclic nucleotide catabolic process
Pseudomonas aeruginosa PAO1, Gene Ontology annotations

The chemical reactions and pathways resulting in the breakdown of a cyclic nucleotide, a nucleotide in which the phosphate group is in diester linkage to two positions on the sugar residue.

Identifier: GO:0009214
Synonyms: cyclic nucleotide breakdown; cyclic nucleotide catabolism; cyclic nucleotide degradation
Parent terms: is a nucleotide catabolic process; is a cyclic nucleotide metabolic process
Aspect: biological process
Evidence codes: IBA biological aspect of ancestor

Genes annotated directly (1):
- PA4781 (cyclic di-GMP phosphodiesterase): involved in, IBA
